Organism: Danio rerio
Source: Alliance of Genome Resources disease annotations
Evidence codes: IEA electronic annotation

Associated genes (1):
- zswim6 (zinc finger, SWIM-type containing 6): implicated via orthology, IEA based on ZSWIM6 (Hsa)

Disease: acromelic frontonasal dysostosis
A dysostosis characterized by cranium bifidum, severe hypertelorism, median cleft lip and palate, nasal bifurcation, brachycephaly, large fontanelle, tibial hemimelia, preaxial polydactyly of the feet and brain malformations and that has material basis in heterozygous mutation in the ZSWIM6 gene on chromosome 5q12.
Identifier: DOID:0060342
Synonyms: AFND; Toriello syndrome
Parent terms: is a autosomal dominant disease; is a Mandibulofacial Dysostosis
